Gene list: Monilethrix
Species: Homo sapiens
Database: Harmonizome dataset DISEASES Text-mining Gene-Disease Association Evidence Scores 2025
Description: OMIM mapping confirmed by DO. [SN]. (Human Disease Ontology, DOID_0050472)
Set type: disease
Association: gene-disease associations from automated text-mining of biomedical literature
Measurement: association by text-mining

Genes (98):
- KRT86 (keratin 86)
- KRT83 (keratin 83)
- DSG4 (desmoglein 4)
- KRT81 (keratin 81)
- KRT85 (keratin 85)
- LIPH (lipase H)
- KRT74 (keratin 74)
- KRT82 (keratin 82)
- KRT6A (keratin 6A)
- KRT71 (keratin 71)
- LPAR6 (lysophosphatidic acid receptor 6)
- KRT84 (keratin 84)
- KRT2 (keratin 2)
- KRT6B (keratin 6B)
- KRT25 (keratin 25)
- KRT39 (keratin 39)
- KRT75 (keratin 75)
- APCDD1 (APC down-regulated 1)
- KRT31 (keratin 31)
- CDSN (corneodesmosin)
- KRT33B (keratin 33B)
- TCHH (trichohyalin)
- HOXC13 (homeobox C13)
- KRT24 (keratin 24)
- ATP7A (ATPase copper transporting alpha)
- KRTAP3-1 (keratin associated protein 3-1)
- VSIG8 (V-set and immunoglobulin domain containing 8)
- KRT40 (keratin 40)
- KRTAP8-1 (keratin associated protein 8-1)
- PADI3 (peptidyl arginine deiminase 3)
- SNRPE (small nuclear ribonucleoprotein polypeptide E)
- CDH17 (cadherin 17)
- DSC3 (desmocollin 3)
- KRT32 (keratin 32)
- MPLKIP (M-phase specific PLK1 interacting protein)
- DSP (desmoplakin)
- KRT35 (keratin 35)
- PRPF31 (pre-mRNA processing factor 31)
- EDARADD (EDAR associated via death domain)
- RSPO4 (R-spondin 4)
- PRPF8 (pre-mRNA processing factor 8)
- DSG1 (desmoglein 1)
- KRT9 (keratin 9)
- KRT77 (keratin 77)
- EDAR (ectodysplasin A receptor)
- GTF2H5 (general transcription factor IIH subunit 5)
- KRTAP9-2 (keratin associated protein 9-2)
- SPINK5 (serine peptidase inhibitor Kazal type 5)
- CP (ceruloplasmin)
- CDH3 (cadherin 3)
- KRTAP2-1 (keratin associated protein 2-1)
- KRT1 (keratin 1)
- KRT14 (keratin 14)
- EDA (ectodysplasin A)
- DSG2 (desmoglein 2)
- DSC2 (desmocollin 2)
- KRTAP13-1 (keratin associated protein 13-1)
- KRT26 (keratin 26)
- AAGAB (alpha and gamma adaptin binding protein)
- KRT33A (keratin 33A)
- ERICH6B (glutamate rich 6B)
- AP1S1 (adaptor related protein complex 1 subunit sigma 1)
- KRTAP3-3 (keratin associated protein 3-3)
- KRT27 (keratin 27)
- DSG3 (desmoglein 3)
- FOXN1 (forkhead box N1)
- KRT78 (keratin 78)
- KRT79 (keratin 79)
- PKP1 (plakophilin 1)
- CDH15 (cadherin 15)
- KCNH6 (potassium voltage-gated channel subfamily H member 6)
- KRTAP2-2 (keratin associated protein 2-2)
- GJA3 (gap junction protein alpha 3)
- CARS1 (cysteinyl-tRNA synthetase 1)
- KRTAP11-1 (keratin associated protein 11-1)
- PLEC (plectin)
- KRT10 (keratin 10)
- MBTPS2 (membrane bound transcription factor peptidase, site 2)
- TARS1 (threonyl-tRNA synthetase 1)
- TGM3 (transglutaminase 3)
- PRSS53 (serine protease 53)
- RIPK4 (receptor interacting serine/threonine kinase 4)
- NAXE (NAD(P)HX epimerase)
- ERCC3 (ERCC excision repair 3, TFIIH core complex helicase subunit)
- SCN5A (sodium voltage-gated channel alpha subunit 5)
- TGM5 (transglutaminase 5)
- GJB4 (gap junction protein beta 4)
- KRT16 (keratin 16)
- KRT5 (keratin 5)
- WNT10A (Wnt family member 10A)
- KRT28 (keratin 28)
- KRT80 (keratin 80)
- KRT73 (keratin 73)
- KRT222 (keratin 222)
- KRT36 (keratin 36)
- IVL (involucrin)
- KRTCAP3 (keratinocyte associated protein 3)
- LY6G6F (lymphocyte antigen 6 family member G6F)
